Disease: aminoglycoside-induced deafness
Species: Caenorhabditis elegans
Database: Alliance of Genome Resources disease annotations
Description: A drug-induced hearing loss characterized by hearing loss induced by therapeutic doses of aminoglycoside antibiotics that has material basis in mutation in the mitochondrial genes MTRNR1 or MTCO1 in combination with homozygous mutation in TRMU on chromosome 22q13.31.
Identifier: DOID:0111734
Synonyms: streptomycin-induced deafness; streptomycin ototoxicity
Parent terms: is a drug-induced hearing loss; is a sensorineural hearing loss
Evidence codes: IEA electronic annotation

Associated genes (1):
- mttu-1 (putative mitochondrial tRNA-specific 2-thiouridylase 1): implicated via orthology, IEA based on TRMU (Hsa)
